regulation of B cell differentiation
Gallus gallus, Gene Ontology annotations

Any process that modulates the frequency, rate or extent of B cell differentiation.

Identifier: GO:0045577
Synonyms: regulation of B lymphocyte differentiation; regulation of B-cell differentiation; regulation of B-lymphocyte differentiation
Parent terms: is a regulation of lymphocyte differentiation; is a regulation of B cell activation
Regulates: regulates B cell differentiation
Child terms with annotated genes: negative regulation of B cell differentiation (1); positive regulation of B cell differentiation (4)
Aspect: biological process
Evidence codes: IEA electronic annotation

Genes annotated directly (3):
- A0A3Q3ASC7: involved in, IEA
- IKZF3 (IKAROS family zinc finger 3): involved in, IEA
- ZFP36L2 (ZFP36 like 2 zinc finger CCCH-type): involved in, IEA

Further genes annotated to more specific terms (5):
NCKAP1L, SFRP1, PCID2, INPP5D, ATP11C
